Organism: Canis lupus familiaris
Source: Gene Ontology annotations
Aspect: molecular function
Evidence codes: IEA electronic annotation

Genes annotated directly (1):
- PIGM (phosphatidylinositol glycan anchor biosynthesis class M): enables, IEA

GO term: alpha-1,4-mannosyltransferase activity
Catalysis of the transfer of a mannose residue to an oligosaccharide, forming an alpha-(1->4) linkage.
Identifier: GO:0051751
Parent terms: is a mannosyltransferase activity
Child terms with annotated genes: dol-P-Man:GlcN-acyl-PI alpha-1,4-mannosyltransferase activity (1)
